Set: Chylomicron-mediated lipid transport
Species: Homo sapiens
Database: Harmonizome dataset Reactome Pathways 2014
Link: http://www.reactome.org/PathwayBrowser/#/R-HSA-174800
Set type: pathway

Genes (17):
- APOA1 (apolipoprotein A1)
- APOA2 (apolipoprotein A2)
- APOA4 (apolipoprotein A4)
- APOA5 (apolipoprotein A5)
- APOB (apolipoprotein B)
- APOC2 (apolipoprotein C2)
- APOC3 (apolipoprotein C3)
- APOE (apolipoprotein E)
- HSPG2 (heparan sulfate proteoglycan 2)
- LDLR (low density lipoprotein receptor)
- LDLRAP1 (low density lipoprotein receptor adaptor protein 1)
- LIPC (lipase C, hepatic type)
- LPL (lipoprotein lipase)
- MTTP (microsomal triglyceride transfer protein)
- P4HB (prolyl 4-hydroxylase subunit beta)
- SAR1B (secretion associated Ras related GTPase 1B)
- SDC1 (syndecan 1)
